factor vii deficiency
Homo sapiens, Harmonizome dataset DISEASES Text-mining Gene-Disease Association Evidence Scores

Set type: disease
Association: gene-disease associations from automated text-mining of biomedical literature
Measurement: association by text-mining

Genes (20):
- F7 (coagulation factor VII)
- F2 (coagulation factor II, thrombin)
- F3 (coagulation factor III, tissue factor)
- F9 (coagulation factor IX)
- F8 (coagulation factor VIII)
- F5 (coagulation factor V)
- F12 (coagulation factor XII)
- TFPI (tissue factor pathway inhibitor)
- SERPINC1 (serpin family C member 1)
- FEV (FEV transcription factor, ETS family member)
- F11 (coagulation factor XI)
- VWF (von Willebrand factor)
- PTPN6 (protein tyrosine phosphatase non-receptor type 6)
- FGB (fibrinogen beta chain)
- VIL1 (villin 1)
- PROS1 (protein S)
- IRF7 (interferon regulatory factor 7)
- F10 (coagulation factor X)
- SORD (sorbitol dehydrogenase)
- PF4 (platelet factor 4)
